# Hyaline body

Organism: Homo sapiens
Source: DisGeNET, all sources
Class: Anatomical Abnormality

Score 0.1 to 0.3 (3):
- ABCC6 (ATP binding cassette subfamily C member 6)
- XYLT1 (xylosyltransferase 1)
- XYLT2 (xylosyltransferase 2)

Score below 0.1, mostly text-mined (11):
- SQSTM1 (sequestosome 1)
- ACTB (actin beta)
- GABPA (GA binding protein transcription factor subunit alpha)
- GTF2H1 (general transcription factor IIH subunit 1)
- MYH7 (myosin heavy chain 7)
- NFE2L2 (NFE2 like bZIP transcription factor 2)
- SERPINA1 (serpin family A member 1)
- KHDRBS1 (KH RNA binding domain containing, signal transduction associated 1)
- CD300C (CD300c molecule)
- NUP62 (nucleoporin 62)
- DCTN4 (dynactin subunit 4)

UMLS: C0333440
